microRNA set: Pafah1b2
Species: Mus musculus
Database: miEAA, miRTarBase mature

microRNAs (12):
- mmu-miR-10a-5p
- mmu-miR-10b-5p
- mmu-miR-149-5p
- mmu-miR-1933-3p
- mmu-miR-3082-5p
- mmu-miR-30e-5p
- mmu-miR-339-5p
- mmu-miR-340-5p
- mmu-miR-431-5p
- mmu-miR-669e-5p
- mmu-miR-694
- mmu-miR-706
